Compounds and their targets, Probes & Drugs
Organism: Homo sapiens

CAMBENDAZOLE: RORC (biochemical pActivity 4.45)
INDOCATE: RORC (biochemical pActivity 4.45)
ML344 Analog: RORC (biochemical pActivity 4.45)
NCH-51: RORC (biochemical pActivity 4.45)
WAY-644922: RORC (biochemical pActivity 4.45)
AK 2123: RORC (biochemical pActivity 4.45)
PD096076: RORC (biochemical pActivity 4.45)
MLS001176525: RORC (biochemical pActivity 4.45)
WAY-323240: RORC (biochemical pActivity 4.45)
WAY-644846: RORC (biochemical pActivity 4.45)
WAY-331620: RORC (biochemical pActivity 4.45)
WAY-382330: RORC (biochemical pActivity 4.45)
WAY-333865: RORC (biochemical pActivity 4.45)
WAY-312682: RORC (biochemical pActivity 4.45)
WAY-332028: RORC (biochemical pActivity 4.45)
WAY-620929: RORC (biochemical pActivity 4.45)
ORYZALIN: RORC (biochemical pActivity 4.45)
PD226770: RORC (biochemical pActivity 4.45)
PD226887: RORC (biochemical pActivity 4.45)
PD227751: RORC (biochemical pActivity 4.45)
PD228531: RORC (biochemical pActivity 4.45)
PD229063: RORC (biochemical pActivity 4.45)
PD229366: RORC (biochemical pActivity 4.45)
PD230122: RORC (biochemical pActivity 4.45)
PD231603: RORC (biochemical pActivity 4.45)
PD231614: RORC (biochemical pActivity 4.45)
PD232568: RORC (biochemical pActivity 4.45)
PD233141: RORC (biochemical pActivity 4.45)
PD233226: RORC (biochemical pActivity 4.45)
PD233394: RORC (biochemical pActivity 4.45)
PD233547: RORC (biochemical pActivity 4.45)
PD233920: RORC (biochemical pActivity 4.45)
PD233994: RORC (biochemical pActivity 4.45)
PD231354: RORC (biochemical pActivity 4.45); ADRB2 (biochemical pActivity 5.61)
WAY-385513: RORC (biochemical pActivity 4.45); ALDH1A1 (biochemical pActivity 4.4)
PD229227: RORC (biochemical pActivity 4.45); ALDH1A1 (biochemical pActivity 4.4)
PD230373: RORC (biochemical pActivity 4.45); ALDH1A1 (biochemical pActivity 4.4)
WAY-642011: RORC (biochemical pActivity 4.45); ALDH1A1 (biochemical pActivity 4.4); MAPT (biochemical pActivity 6.8)
WAY-320042: RORC (biochemical pActivity 4.45); ALDH1A1 (biochemical pActivity 4.5); SMN1 (biochemical pActivity 8.55)
PD230993: RORC (biochemical pActivity 4.45); ALDH1A1 (biochemical pActivity 4.55)
